Organism: Homo sapiens
Source: CellMarker 2.0
Tissue: Bone marrow
Condition: Acute Myeloid Leukemia

Marker genes (2):
- LEPR (leptin receptor): experiment (PMID 33561425)
- PDGFRA (platelet derived growth factor receptor alpha): experiment (PMID 33561425)

Cell type: Primitive stromal cell, Bone marrow, Acute Myeloid Leukemia
Papers: Endothelium-derived stromal cells contribute to hematopoietic bone marrow niche formation. Cell stem cell 2021 (PMID 33561425)
